Organism: Homo sapiens
Source: Alliance of Genome Resources disease annotations
Evidence codes: IAGP association of genotype and phenotype

Associated genes (1):
- SNUPN (snurportin 1): implicated, IAGP

Disease: autosomal recessive limb-girdle muscular dystrophy type 29
An autosomal recessive limb-girdle muscular dystrophy characterized by onset of muscle weakness predominantly affecting the proximal lower limbs, although upper limb involvement also occurs that has material basis in homozygous or compound heterozygous mutation in the SNUPN gene on chromosome 15q24.
Identifier: DOID:0061134
Synonyms: LGMDR29; SNUPN DEFICIENCY MUSCULAR DYSTROPHY
Parent terms: is a autosomal recessive limb-girdle muscular dystrophy
